Neuron, Retina
Mus musculus, CellMarker 2.0

Cell Ontology: CL:0000540
Papers: NPAS5 regulates the transcriptional response of the suprachiasmatic nucleus to light and circadian behavior. Neuron 2021 (PMID 34416169)
Tissue: Retina
Condition: normal

Marker genes (25):
- Vipr2 (vasoactive intestinal peptide receptor 2): experiment (PMID 34416169)
- Rgs16 (regulator of G-protein signaling 16): experiment (PMID 34416169)
- Calb1 (calbindin 1): experiment (PMID 34416169)
- Vgf (VGF nerve growth factor inducible): experiment (PMID 34416169)
- Vip (vasoactive intestinal polypeptide): experiment (PMID 34416169)
- Rorb (RAR-related orphan receptor beta): experiment (PMID 34416169)
- Nms (neuromedin S): experiment (PMID 34416169)
- Pea15a (proliferation and apoptosis adaptor protein 15A): experiment (PMID 34416169)
- Scg2 (secretogranin II): experiment (PMID 34416169)
- Dlk2 (delta like non-canonical Notch ligand 2): experiment (PMID 34416169)
- Sst (somatostatin): experiment (PMID 34416169)
- Calb2 (calbindin 2): experiment (PMID 34416169)
- Slc32a1 (solute carrier family 32 (GABA vesicular transporter), member 1): experiment (PMID 34416169)
- Cck (cholecystokinin): experiment (PMID 34416169)
- Drd1 (dopamine receptor D1): experiment (PMID 34416169)
- Penk (preproenkephalin): experiment (PMID 34416169)
- Slc17a6 (solute carrier family 17 (sodium-dependent inorganic phosphate cotransporter), member 6): experiment (PMID 34416169)
- Gad2 (glutamic acid decarboxylase 2): experiment (PMID 34416169)
- Prok2 (prokineticin 2): experiment (PMID 34416169)
- C1q13: experiment (PMID 34416169)
- Gad1 (glutamate decarboxylase 1): experiment (PMID 34416169)
- Avpr1a (arginine vasopressin receptor 1A): experiment (PMID 34416169)
- Syt10 (synaptotagmin X): experiment (PMID 34416169)
- Avp (arginine vasopressin): experiment (PMID 34416169)
- Lhx1 (LIM homeobox protein 1): experiment (PMID 34416169)
